Organism: Gallus gallus
Source: Gene Ontology annotations
Aspect: molecular function
Evidence codes: IBA biological aspect of ancestor; IEA electronic annotation

Genes annotated directly (4):
- AADAT (aminoadipate aminotransferase): enables, IEA
- GOT2 (glutamic-oxaloacetic transaminase 2): enables, IEA
- KYAT1 (kynurenine aminotransferase 1): enables, IEA; IBA
- KYAT3 (kynurenine aminotransferase 3): enables, IEA; IBA

GO term: L-kynurenine:2-oxoglutarate transaminase activity
Catalysis of the reaction: 2-oxoglutarate + L-kynurenine = H2O + kynurenate + L-glutamate. The product 4-(2-aminophenyl)-2,4-dioxobutanoate is converted into kynurenate by a spontaneous reaction. Also acts on 3-hydroxykynurenine to form xanthurenate.
Identifier: GO:0016212
Synonyms: kynurenine-oxoglutarate aminotransferase activity; kynurenine-oxoglutarate transaminase activity
Parent terms: is a transaminase activity
